Organism: Homo sapiens
Source: Harmonizome
SNP-phenotype association p-values curated from published GWAS

TIAM1, TJP2, GPC6 (Renal sinus fat)
RFTN1, SCFD2, DENND2A, ESRRG (Optic nerve measurement (cup area))
PRKAA1 (Gastric cancer; disease cluster belonging to disease group cancer (Genetic Association Database))
DIRC3, NRG1 (Thyroid cancer; An endocrine gland cancer located_in the thryoid gland located in the neck below the thyroid cartilage. (Human Disease Ontology, DOID_1781))
FTO (Body mass in chronic obstructive pulmonary disease)
GPC6, FBXO31, WDHD1, GLIS3, IL6R (Response to anti-retroviral therapy (ddI/d4T) in HIV-1 infection (Grade 2 peripheral neuropathy))
KANSL1 (Intracranial volume; Is a quantification of intracranial volume. (Experimental Factor Ontology, EFO_0004886))
PLCB1, C8orf34 (Response to irinotecan in non-small-cell lung cancer)
ARID5B, IKZF1, CEBPE, GATA3, PIP4K2A, CDKN2A (Acute lymphoblastic leukemia (B-cell precursor))
ARHGEF28, NME7, PROCR, ABO, CSTPP1 (D-dimer levels; A D dimer measurement is a quantification of a fibrinogen degradation product in blood used in the diagnosis of thrombosis. (Experimental Factor Ontology, EFO_0004507))
KIF13B, LOC102723485, CCSER1, NCOA2, VGLL4 (Metabolite levels (HVA-5-HIAA Factor score))
AFF3, ERBB4, RNF10, LOC101928239 (Type 1 diabetes nephropathy; Diabetic nephropathy is a progressive kidney disease caused by angiopathy of capillaries in the kidney glomeruli. In type 1 diabetes hyperglycaemia starts in the first decades of life and is usually the only recognized cause of nephropathy. (Experimental Factor Ontology, EFO_0004996))
BARD1 (Neuroblastoma (high-risk); disease cluster belonging to disease group cancer (Genetic Association Database))
CACNB4, STAM2, PCDH15 (Adverse response to chemotherapy in breast cancer (alopecia))
CNNM2 (Arsenic metabolism; disease cluster belonging to disease group pharmacogenomic (Genetic Association Database))
LPL, BUD13, ZPR1, LOC157273 (HDL Cholesterol - Triglycerides (HDLC-TG))
LIN28B, CAMTA1 (Puberty onset; disease cluster belonging to disease group developmental (Genetic Association Database))
GTF2H1, HPS5, LDHA (Amyloid A serum levels)
STXBP5, POLB, STX2, PLAT, SERPINE1 (Plasma plasminogen activator levels)
BCO2, IL18 (Interleukin-18 levels; An IL-18 measurement is the quantification of IL-18, typically in blood. (Experimental Factor Ontology, EFO_0004581))
TF, HFE, TMPRSS6 (Hepcidin levels; A serum hepcidin measurement is a measurement of the peptide hormone hepcidin. Hepcidin is secreted by the liver and regulates iron metabolism. (Experimental Factor Ontology, EFO_0004504))
PPARG (Drug-induced liver injury; A spectrum of clinical liver diseases ranging from mild biochemical abnormalities to ACUTE LIVER FAILURE, caused by drugs, drug metabolites, and chemicals from the environment. (Experimental Factor Ontology, EFO_0004228))
ALDH2, B3GAT1 (Alcohol consumption (maxi-drinks))
PLCL2 (Myocardial infarction; Xref MGI. (Human Disease Ontology, DOID_5844))
ADD3-AS1, LINC00297 (Biliary atresia; A cholestasis characterized by blockage of the ducts that carry bile from the liver to the gallbladder. (Human Disease Ontology, DOID_13608))
TENM3, ABCB11, CARM1LP, CSMD1, PLEKHG1 (Systolic blood pressure in sickle cell anemia)
FAM13A, HYKK, IREB2, CDYL, PLCE1, ANXA5 (Chronic obstructive pulmonary disease)
EPB41L4A, ASIC2, STAB2, ANKRD6, CDH2, VAV2 (vWF and FVIII levels)
WDR33, SHISA9, LOC102724306 (Lung function (forced expiratory volume in 1 second to forced vital capacity ratio))
HDAC9, CIROZ, SLC14A2 (Male-pattern baldness; disease cluster belonging to disease group other (Genetic Association Database))

Collection: GWAS Catalog SNP-Phenotype Associations
